Gps2 (G protein pathway suppressor 2) (part 4 of 4)
Mus musculus, TFLink, small- and large-scale evidence

Targets, continued:
Serpina3f, Serpina3k, Serpina3m, Serpina3n, Serpina5, Serpina6, Serpina7, Serpina9, Serpinb12, Serpinb5, Serpinb6a, Serpinb6b, Serpinb6d, Serpinb8, Serpinb9, Serpinb9b, Serpinb9c, Serpinb9d, Serpinb9g, Serpinc1, Serpind1, Serpine1, Serpine2, Serpine3, Serpinf1,
Serpinf2, Serping1, Serpinh1, Serpini1, Sertad1, Sertad2, Sertad3, Sertad4, Sertm1, Sesn1, Sesn2, Sesn3, Sestd1, Set, Setbp1, Setd1a, Setd1b, Setd2, Setd3, Setd5, Setd6, Setd7, Setdb2, Setx, Sez6,
Sez6l, Sez6l2, Sf1, Sf3a1, Sf3a2, Sf3a3, Sf3b1, Sf3b2, Sf3b3, Sf3b4, Sf3b6, Sfi1, Sfmbt1, Sfpq, Sfr1, Sfrp2, Sfswap, Sft2d1, Sft2d2, Sftpc, Sfxn1, Sfxn2, Sfxn3, Sfxn4, Sfxn5,
Sgcb, Sgcd, Sgce, Sgcg, Sgcz, Sgf29, Sgk1, Sgk2, Sgk3, Sgms1, Sgms2, Sgo1, Sgo2b, Sgpl1, Sgpp1, Sgsh, Sgsm1, Sgsm2, Sgsm3, Sgta, Sgtb, Sh2b1, Sh2b2, Sh2b3, Sh2d1a,
Sh2d1b1, Sh2d1b2, Sh2d3c, Sh2d4a, Sh2d6, Sh3bgr, Sh3bgrl, Sh3bgrl2, Sh3bgrl3, Sh3bp1, Sh3bp2, Sh3bp4, Sh3bp5, Sh3d19, Sh3gl1, Sh3gl3, Sh3glb1, Sh3glb2, Sh3kbp1, Sh3pxd2a, Sh3rf1, Sh3rf3, Sh3tc1, Shank1, Shank2,
Shank3, Sharpin, Shb, Shbg, Shc1, Shc2, Shc3, Shc4, Shcbp1, Shcbp1l, She, Shf, Shfl, Shisa3, Shisa5, Shisal1, Shkbp1, Shld1, Shld2, Shmt1, Shoc2, Shox2, Shpk, Shprh, Shq1,
Shroom1, Shroom2, Shroom3, Siae, Siah1a, Siah2, Sidt1, Sidt2, Sigirr, Siglec1, Siglec15, Siglecg, Siglecl2, Sigmar1, Sik1, Sik2, Sik3, Sike1, Sil1, Simc1, Sin3a, Sin3b, Sinhcaf, Sipa1, Sipa1l1,
Sipa1l3, Sir2l1, Siral2, Sirpa, Sirt1, Sirt2, Sirt3, Sirt4, Sirt5, Sirt6, Sirt7, Siva1, Six1, Six3, Six4, Six5, Ska2, Ska3, Skap2, Ski, Skic2, Skic3, Skic8, Skil, Skor1,
Skor2, Skp1, Skp2, Sla, Slain2, Slamf6, Slamf7, Slamf9, Slbp, Slc10a1, Slc10a2, Slc10a3, Slc10a4, Slc10a6, Slc10a7, Slc11a1, Slc11a2, Slc12a1, Slc12a2, Slc12a4, Slc12a5, Slc12a6, Slc12a7, Slc12a8, Slc12a9,
Slc13a1, Slc13a2, Slc13a4, Slc13a5, Slc15a3, Slc15a4, Slc15a5, Slc16a1, Slc16a10, Slc16a11, Slc16a12, Slc16a13, Slc16a14, Slc16a2, Slc16a3, Slc16a5, Slc16a6, Slc16a8, Slc17a1, Slc17a2, Slc17a3, Slc17a4, Slc17a5, Slc17a6, Slc17a9,
Slc18a1, Slc18b1, Slc19a1, Slc19a2, Slc19a3, Slc1a1, Slc1a2, Slc1a3, Slc1a4, Slc1a5, Slc20a1, Slc20a2, Slc22a1, Slc22a14, Slc22a15, Slc22a16, Slc22a21, Slc22a23, Slc22a26, Slc22a27, Slc22a30, Slc22a4, Slc22a5, Slc22a7, Slc23a1,
Slc23a2, Slc23a3, Slc23a4, Slc24a3, Slc24a5, Slc25a1, Slc25a10, Slc25a11, Slc25a12, Slc25a13, Slc25a14, Slc25a15, Slc25a16, Slc25a17, Slc25a19, Slc25a20, Slc25a21, Slc25a22, Slc25a23, Slc25a25, Slc25a26, Slc25a27, Slc25a28, Slc25a29, Slc25a3,
Slc25a30, Slc25a32, Slc25a33, Slc25a34, Slc25a35, Slc25a36, Slc25a38, Slc25a39, Slc25a4, Slc25a40, Slc25a41, Slc25a42, Slc25a44, Slc25a45, Slc25a46, Slc25a47, Slc25a48, Slc25a5, Slc25a51, Slc25a53, Slc25a54, Slc26a1, Slc26a11, Slc26a2, Slc26a6,
Slc27a2, Slc27a3, Slc27a4, Slc27a5, Slc27a6, Slc29a1, Slc29a2, Slc29a3, Slc2a1, Slc2a10, Slc2a13, Slc2a2, Slc2a3, Slc2a4, Slc2a5, Slc2a6, Slc2a9, Slc30a1, Slc30a10, Slc30a3, Slc30a4, Slc30a5, Slc30a6, Slc30a7, Slc30a9,
Slc31a1, Slc31a2, Slc33a1, Slc33a2, Slc35a1, Slc35a2, Slc35a3, Slc35a4, Slc35a5, Slc35b1, Slc35b2, Slc35b3, Slc35b4, Slc35c1, Slc35d1, Slc35d2, Slc35e1, Slc35e2, Slc35e3, Slc35f5, Slc35f6, Slc35g1, Slc35h1, Slc36a1, Slc37a1,
Slc37a2, Slc37a3, Slc37a4, Slc38a1, Slc38a10, Slc38a11, Slc38a12, Slc38a2, Slc38a3, Slc38a6, Slc38a7, Slc38a9, Slc39a1, Slc39a10, Slc39a11, Slc39a13, Slc39a14, Slc39a3, Slc39a5, Slc39a6, Slc39a7, Slc39a8, Slc39a9, Slc3a1, Slc3a2,
Slc40a1, Slc41a1, Slc41a2, Slc41a3, Slc43a1, Slc43a2, Slc43a3, Slc44a1, Slc44a2, Slc44a3, Slc45a3, Slc45a4, Slc46a1, Slc46a3, Slc47a1, Slc48a1, Slc49a3, Slc49a4, Slc4a10, Slc4a11, Slc4a1ap, Slc4a2, Slc4a3, Slc4a4, Slc4a5,
Slc4a7, Slc4a8, Slc4a9, Slc50a1, Slc51b, Slc52a2, Slc52a3, Slc5a11, Slc5a3, Slc5a4b, Slc5a5, Slc5a6, Slc60a2a, Slc60a2b, Slc60a2c, Slc61a1, Slc66a1, Slc66a2, Slc66a3, Slc67a1, Slc67a2, Slc68a1, Slc68a2, Slc6a11, Slc6a12,
Slc6a13, Slc6a17, Slc6a19, Slc6a2, Slc6a20a, Slc6a20b, Slc6a21, Slc6a4, Slc6a6, Slc6a8, Slc6a9, Slc71a2, Slc72a1, Slc75a1, Slc7a1, Slc7a10, Slc7a12, Slc7a15, Slc7a2, Slc7a5, Slc7a6, Slc7a6os, Slc7a7, Slc7a8, Slc8b1,
Slc9a1, Slc9a4, Slc9a5, Slc9a6, Slc9a8, Slc9b1, Slc9b2, Slc9d1, Slco1a1, Slco1a7, Slco1b2, Slco2a1, Slco2b1, Slco3a1, Slco4a1, Slco4c1, Slco5a1, Slco6c1, Slf1, Slf2, Slfn2, Slfn3, Slfn4, Slfn5, Slirp,
Slit1, Slit2, Slitrk3, Slk, Slmap, Slpi, Sltm, Slu7, Slx1b, Slx4, Slx4ip, Slx9, Smad1, Smad2, Smad3, Smad4, Smad5, Smad6, Smad7, Smad9, Smagp, Smap1, Smap2, Smarca4, Smarca5,
Smarcad1, Smarcal1, Smarcb1, Smarcc1, Smarcc2, Smarcd1, Smarcd2, Smarcd3, Smarce1, Smbd1, Smc1a, Smc2, Smc3, Smc4, Smc5, Smc6, Smchd1, Smco2, Smcr8, Smdt1, Smg1, Smg5, Smg6, Smg7, Smg8,
Smg9, Smim1, Smim10l1, Smim10l2a, Smim11, Smim12, Smim13, Smim14, Smim15, Smim19, Smim20, Smim26, Smim29, Smim3, Smim30, Smim33, Smim35, Smim7, Smim8, Smlr1, Smn1, Smndc1, Smoc1, Smoc2, Smox,
Smpd1, Smpd2, Smpd3, Smpd4, Smpdl3b, Sms, Smtn, Smtnl2, Smu1, Smurf1, Smurf2, Smyd1, Smyd2, Smyd3, Smyd4, Smyd5, Snai1, Snai2, Snai3, Snap23, Snap29, Snap47, Snap91, Snapc1, Snapc2,
Snapc3, Snapc4, Snapc5, Snapin, Snca, Sncaip, Snd1, Sned1, Snf8, Snhg16, Snip1, Snn, Snrk, Snrnp200, Snrnp27, Snrnp35, Snrnp40, Snrnp48, Snrnp70, Snrpa, Snrpa1, Snrpb, Snrpb2, Snrpc, Snrpd1,
Snrpd2, Snrpd3, Snrpe, Snrpg, Snrpn, Snta1, Sntb1, Sntb2, Sntg1, Sntg2, Snu13, Snupn, Snurf, Snw1, Snx1, Snx10, Snx11, Snx12, Snx13, Snx14, Snx15, Snx16, Snx17, Snx18, Snx19,
Snx2, Snx20, Snx21, Snx24, Snx25, Snx27, Snx29, Snx3, Snx30, Snx31, Snx32, Snx5, Snx6, Snx7, Snx8, Snx9, Soat1, Soat2, Sobp, Socs1, Socs2, Socs3, Socs4, Socs5, Socs6,
Socs7, Sod1, Sod2, Sofu1, Son, Sorbs1, Sorbs2, Sorbs3, Sorcs2, Sord, Sorl1, Sos1, Sos2, Sowahb, Sowahc, Sox12, Sox13, Sox17, Sox5, Sox6, Sox7, Sox9, Sp1, Sp100, Sp110,
Sp140, Sp140l2, Sp3, Sp4, Spa17, Spaca3, Spaca6, Spaca7b, Spag1, Spag16, Spag17, Spag4, Spag5, Spag7, Spag8, Spag9, Spart, Spast, Spata1, Spata13, Spata17, Spata18, Spata19, Spata2, Spata20,
Spata22, Spata24, Spata2l, Spata3, Spata31d1e, Spata31e2, Spata33, Spata4, Spata6l, Spata7, Spata9, Spats2, Spats2l, Spc24, Spc25, Spcs1, Spcs2, Spcs3, Spdl1, Spdya, Spdye4a, Spdye4b, Spdye4c, Specc1, Specc1l,
Speer2, Speer4c1, Speer4c2, Speer4d, Speer4e1, Speer4e2, Speer4f2, Spef1l, Speg, Spem1, Spem2, Spg11, Spg21, Spg7, Sphk1, Sphk2, Spi1, Spice1, Spidr, Spin1, Spin4, Spindoc, Spink10, Spint2, Spire1,
Spmap2, Spmap2l, Spmip11, Spmip2, Spmip7, Spmip8, Spmip9, Spns1, Spns2, Spns3, Spo11, Spon2, Spop, Spopl, Spout1, Spp1, Spp2, Sppl2a, Sppl2b, Sppl3, Spr, Spred1, Spred2, Spred3, Spring1,
Sprr2i, Sprtn, Spry1, Spry2, Spry4, Spryd3, Spryd4, Spryd7, Spsb1, Spsb3, Spsb4, Spta1, Sptan1, Sptbn1, Sptbn4, Sptlc1, Sptlc2, Sptssa, Sptssb, Spty2d1, Sqle, Sqor, Sqstm1, Sra1, Srbd1,
Src, Srcap, Srcin1, Srd5a1, Srd5a3, Srebf1, Srebf2, Srek1, Srek1ip1, Srf, Srfbp1, Srgap1, Srgap2, Srgap3, Srgn, Sri, Srl, Srm, Srms, Srp14, Srp19, Srp68, Srp72, Srp9, Srpk1,
Srpk2, Srpra, Srprb, Srr, Srrd, Srrm1, Srrm2, Srrm3, Srrt, Srsf1, Srsf10, Srsf11, Srsf2, Srsf3, Srsf4, Srsf5, Srsf6, Srsf7, Srsf9, Srxn1, Ss18, Ss18l1, Ss18l2, Ssb, Ssbp1,
Ssbp2, Ssbp3, Ssbp4, Ssc4d, Ssh1, Ssh2, Ssh3, Ssmem1, Ssna1, Sspn, Sspo, Ssr1, Ssr2, Ssr3, Ssr4, Ssrp1, Sstr1, Ssu72, Ssx2ip, St13, St14, St18, St3gal2, St3gal3, St3gal4,
St3gal5, St3gal6, St6gal1, St6gal2, St6galnac2, St6galnac4, St6galnac6, St7, St7l, St8sia1, St8sia2, St8sia4, St8sia5, Stab1, Stab2, Stac2, Stag1, Stag2, Stag3, Stam, Stam2, Stambpl1, Stap1, Stap2, Star,
Stard10, Stard13, Stard3, Stard3nl, Stard4, Stard5, Stard6, Stard7, Stard8, Stard9, Stat3, Stat5a, Stat5b, Stat6, Stau1, Stau2, Stbd1, Stc2, Steap1, Steap2, Steap3, Steap4, Stil, Stim1, Stim2,
Stimate, Stip1, Stk10, Stk11, Stk11ip, Stk16, Stk17b, Stk24, Stk25, Stk3, Stk31, Stk32c, Stk35, Stk36, Stk38, Stk38l, Stk39, Stk4, Stk40, Stkld1, Stmn1, Stn1, Stom, Stoml1, Stoml2,
Ston1, Ston2, Stox1, Stpg4, Stra6l, Stra8, Strada, Stradb, Strap, Strbp, Strc, Strip1, Strip2, Strn3, Strn4, Stt3a, Stt3b, Stub1, Stx11, Stx12, Stx16, Stx17, Stx18, Stx19, Stx1a,
Stx2, Stx4a, Stx5a, Stx6, Stx7, Stx8, Stxbp1, Stxbp2, Stxbp3, Stxbp4, Stxbp5, Stxbp5l, Stxbp6, Styk1, Styx, Styxl1, Sub1, Sucla2, Suclg2, Sucnr1, Suco, Suds3, Sufu, Sugct, Sugp1,
Sugp2, Sugt1, Sulf1, Sulf2, Sult1a1, Sult1b1, Sult1c2, Sult1d1, Sult2a3, Sult2a4, Sult2a5, Sult2a7, Sult2a8, Sult5a1, Sumf1, Sumf2, Sumo1, Sumo2, Sumo3, Sun1, Sun2, Sun3, Sun5, Suox, Supt16,
Supt20, Supt3, Supt4a, Supt5, Supt6, Supt7l, Supv3l1, Surf1, Surf2, Surf4, Surf6, Susd1, Susd3, Susd6, Suv39h2, Suz12, Sv2a, Sv2c, Sval1, Svbp, Svil, Svip, Svop, Svs3a, Svs3b,
Svs6, Swap70, Swi5, Swt1, Sybu, Syce1, Syce3, Sycn, Sycp1, Sycp2l, Sycp3, Syde2, Syf2, Syk, Sympk, Syn1, Syn2, Syn3, Syncrip, Syne1, Syne2, Syne3, Syne4, Syngap1, Syngr1,
Syngr2, Syngr3, Syngr4, Synj1, Synj2, Synj2bp, Synm, Synpo, Synpo2, Synrg, Syp, Sypl1, Sypl2, Sys1, Syt1, Syt11, Syt16, Syt2, Syt3, Syt5, Syt7, Syt9, Sytl2, Syvn1, Szrd1,
Szt2, Taar1, Taar2, Taar4, Taar9, Tab1, Tab2, Tab3, Tac1, Tacc1, Tacc2, Tacc3, Taco1, Tada1, Tada2a, Tada2b, Tada3, Taf1, Taf10, Taf11, Taf12, Taf13, Taf15, Taf1a, Taf1b,
Taf1c, Taf1d, Taf3, Taf4, Taf4b, Taf5, Taf5l, Taf6, Taf6l, Taf7, Taf7l2, Taf8, Taf9, Taf9b, Tafa2, Tafa3, Tafa4, Tagln2, Tal1, Taldo1, Tamalin, Tamm41, Tanc1, Tanc2, Tango2,
Tango6, Tank, Taok1, Taok2, Taok3, Tap1, Tap2, Tapbp, Tapbpl, Tapt1, Tarbp1, Tarbp2, Tardbp, Tarm1, Tars1, Tars2, Tars3, Tas1r1, Tas2r119, Tas2r138, Tas2r143, Tas2r40, Tasor, Tasor2, Tasp1,
Tat, Tatdn1, Tatdn2, Tatdn3, Tax1bp1, Tax1bp3, Taz, Tbc1d1, Tbc1d10a, Tbc1d10b, Tbc1d10c, Tbc1d12, Tbc1d13, Tbc1d14, Tbc1d15, Tbc1d16, Tbc1d17, Tbc1d19, Tbc1d2, Tbc1d20, Tbc1d22a, Tbc1d22b, Tbc1d23, Tbc1d24, Tbc1d25,
Tbc1d2b, Tbc1d30, Tbc1d31, Tbc1d32, Tbc1d4, Tbc1d5, Tbc1d7, Tbc1d8, Tbc1d8b, Tbc1d9, Tbc1d9b, Tbca, Tbcb, Tbcc, Tbccd1, Tbcd, Tbce, Tbcel, Tbck, Tbk1, Tbkbp1, Tbl1x, Tbl1xr1, Tbl2, Tbl3,
Tbp, Tbpl1, Tbpl2, Tbrg1, Tbrg4, Tbx15, Tbx3, Tbxa2r, Tbxas1, Tc2n, Tcaf2, Tcaf3, Tcaim, Tcam1, Tcea1, Tcea2, Tcea3, Tceal3, Tceanc, Tceanc2, Tcerg1, Tcf12, Tcf19, Tcf23, Tcf24,
Tcf25, Tcf3, Tcf4, Tcf7, Tcf7l2, Tchp, Tcim, Tcirg1, Tcn2, Tcof1, Tcp1, Tcp11, Tcp11l2, Tcta, Tcte2, Tctn1, Tctn3, Tdg, Tdh, Tdp1, Tdp2, Tdpoz4, Tdrd1, Tdrd3, Tdrd6,
Tdrd7, Tdrd9, Tdrkh, Tdrp, Tead2, Tead3, Tec, Tecpr1, Tecpr2, Tecr, Tectb, Tedc2, Teddm2, Tef, Tefm, Tektl1, Telo2, Ten1, Tenm2, Tenm3, Tenm4, Tent2, Tent4a, Tent4b, Tent5a,
Tent5b, Tent5c, Tep1, Tepsin, Terb2, Terf1, Terf2, Terf2ip, Tert, Tes, Tesc, Tesk1, Tesk2, Tesmin, Tet1, Tet2, Tet3, Tex10, Tex12, Tex14, Tex2, Tex22, Tex261, Tex264, Tex30,
Tex36, Tex44, Tex47, Tex54, Tex9, Tfam, Tfap2c, Tfap4, Tfb1m, Tfb2m, Tfcp2, Tfcp2l1, Tfdp2, Tfe3, Tfeb, Tfec, Tff1, Tfg, Tfip11, Tfpi, Tfpt, Tfr2, Tfrc, Tg, Tgds,
Tgfa, Tgfb1, Tgfb2, Tgfb3, Tgfbi, Tgfbr1, Tgfbr2, Tgfbr3, Tgfbr3l, Tgfbrap1, Tgif1, Tgif2, Tgm1, Tgm2, Tgm3, Tgm6, Tgoln1, Tgs1, Tgtp1, Tgtp2, Th, Tha1, Thada, Thap1, Thap11,
Thap12, Thap2, Thap3, Thap4, Thap7, Thbd, Thbs1, Thbs3, Thbs4, Them4, Them5, Them6, Them7, Themis2, Themis3, Thg1l, Thnsl1, Thoc1, Thoc2, Thoc2l, Thoc3, Thoc6, Thoc7, Thop1, Thra,
Thrap3, Thrb, Thrsp, Thsd1, Thsd4, Thsd7a, Thtpa, Thumpd1, Thumpd2, Thumpd3, Thyn1, Tia1, Tial1, Tiam1, Tiam2, Ticam1, Tie1, Tifa, Tifab, Tigar, Tigd2, Tigd3, Tigd5, Tigit, Timcc,
Timd2, Timd4, Timd5, Timeless, Timm10, Timm10b, Timm13, Timm17a, Timm17b, Timm21, Timm22, Timm23, Timm44, Timm50, Timm8b, Timm9, Timmdc1, Timp2, Timp3, Timp4, Tinf2, Tiparp, Tipin, Tiprl, Tirap,
Tjap1, Tjp1, Tjp2, Tjp3, Tk1, Tk2, Tkfc, Tkt, Tlcd1, Tlcd2, Tlcd3a, Tlcd3b, Tlcd4, Tldc2, Tle1, Tle2, Tle3, Tle4, Tle5, Tle6, Tle7, Tlk1, Tlk2, Tln1, Tlnrd1,
Tlr1, Tlr11, Tlr13, Tlr2, Tlr3, Tlr4, Tlr5, Tlx2, Tlx3, Tm2d1, Tm2d2, Tm2d3, Tm4sf1, Tm4sf19, Tm4sf4, Tm6sf1, Tm6sf2, Tm7sf2, Tm7sf3, Tm9sf1, Tm9sf2, Tm9sf3, Tm9sf4, Tma16, Tma7,
Tmbim1, Tmbim4, Tmbim6, Tmbim7, Tmc1, Tmc2, Tmc5, Tmc6, Tmc7, Tmc8, Tmcc1, Tmcc2, Tmcc3, Tmco1, Tmco4, Tmco6, Tmed1, Tmed10, Tmed2, Tmed3, Tmed4, Tmed5, Tmed7, Tmed9, Tmeff2,
Tmem101, Tmem106a, Tmem106b, Tmem106c, Tmem107, Tmem109, Tmem11, Tmem114, Tmem115, Tmem116, Tmem117, Tmem120a, Tmem120b, Tmem123, Tmem125, Tmem126a, Tmem126b, Tmem127, Tmem128, Tmem129, Tmem131, Tmem131l, Tmem132a, Tmem132c, Tmem135,
Tmem138, Tmem139, Tmem140, Tmem141, Tmem143, Tmem144, Tmem147, Tmem14a, Tmem14c, Tmem150a, Tmem150c, Tmem151a, Tmem154, Tmem156, Tmem158, Tmem161a, Tmem161b, Tmem164, Tmem165, Tmem167, Tmem167b, Tmem168, Tmem169, Tmem170, Tmem170b,
Tmem171, Tmem175, Tmem176a, Tmem176b, Tmem177, Tmem178b, Tmem179b, Tmem183a, Tmem184a, Tmem184b, Tmem184c, Tmem185a, Tmem185b, Tmem186, Tmem19, Tmem191, Tmem192, Tmem198, Tmem198b, Tmem200c, Tmem201, Tmem202, Tmem203, Tmem204, Tmem205,
Tmem208, Tmem209, Tmem214, Tmem216, Tmem217, Tmem218, Tmem219, Tmem220, Tmem221, Tmem222, Tmem223, Tmem229a, Tmem229b, Tmem230, Tmem231, Tmem232, Tmem234, Tmem237, Tmem238, Tmem238l, Tmem240, Tmem242, Tmem243, Tmem245, Tmem247,
Tmem248, Tmem25, Tmem256, Tmem258, Tmem259, Tmem260, Tmem263, Tmem266, Tmem267, Tmem268, Tmem270, Tmem273, Tmem33, Tmem35b, Tmem37, Tmem38a, Tmem38b, Tmem39a, Tmem39b, Tmem40, Tmem41a, Tmem41b, Tmem42, Tmem43, Tmem44,
Tmem45a, Tmem50a, Tmem50b, Tmem51, Tmem53, Tmem59, Tmem60, Tmem62, Tmem63a, Tmem63b, Tmem63c, Tmem64, Tmem65, Tmem67, Tmem68, Tmem69, Tmem70, Tmem74, Tmem79, Tmem80, Tmem81, Tmem82, Tmem86a, Tmem86b, Tmem87a,
Tmem87b, Tmem89, Tmem8b, Tmem9, Tmem94, Tmem97, Tmem98, Tmem9b, Tmf1, Tmie, Tmod1, Tmod2, Tmod3, Tmod4, Tmpo, Tmppe, Tmprss11c, Tmprss11e, Tmprss2, Tmprss5, Tmprss6, Tmprss7, Tmprss9, Tmsb10, Tmsb4x,
Tmt1a, Tmt1a3, Tmt1b, Tmtc1, Tmtc2, Tmtc3, Tmtc4, Tmub1, Tmub2, Tmx1, Tmx3, Tmx4, Tnf, Tnfaip1, Tnfaip2, Tnfaip3, Tnfaip6, Tnfaip8, Tnfaip8l1, Tnfaip8l3, Tnfrsf11a, Tnfrsf12a, Tnfrsf13b, Tnfrsf14, Tnfrsf1a,
Tnfrsf1b, Tnfrsf22, Tnfrsf23, Tnfrsf26, Tnfrsf9, Tnfsf10, Tnfsf12, Tnfsf13, Tnfsf14, Tnfsf9, Tnfsfm13, Tnik, Tnip1, Tnip2, Tnip3, Tnk1, Tnk2, Tnks, Tnks2, Tnni1, Tnni2, Tnni3, Tnni3k, Tnnt3, Tnp1,
Tnpo1, Tnpo2, Tnpo3, Tnrc18, Tnrc6a, Tnrc6b, Tnrc6c, Tns1, Tns3, Tob1, Tob2, Toe1, Togaram1, Togaram2, Tollip, Tom1, Tom1l1, Tom1l2, Tomm20, Tomm22, Tomm34, Tomm40, Tomm40l, Tomm5, Tomm6,
Tomm7, Tomm70a, Top1, Top1mt, Top2a, Top2b, Top3a, Top3b, Top6bl, Topbp1, Topors, Tor1a, Tor1aip1, Tor1aip2, Tor1b, Tor2a, Tor3a, Tor4a, Tox2, Tox4, Tpbpb, Tpcn1, Tpd52, Tpd52l1, Tpd52l2,
Tpgs2, Tph2, Tpi1, Tpk1, Tpm1, Tpm2, Tpm3, Tpm4, Tpmt, Tpp1, Tpp2, Tppp, Tppp3, Tpr, Tpra1, Tprg1l, Tprkb, Tprn, Tpsab1, Tpst1, Tpst2, Tpt1, Tpx2, Tra2a, Tra2b,
Trabd, Trabd2b, Tradd, Traf1, Traf2, Traf3, Traf3ip2, Traf3ip3, Traf4, Traf5, Traf6, Traf7, Trafd1, Traip, Traj15, Traj38, Traj52, Trak1, Trak2, Tram1, Tram2, Trap1, Trappc1, Trappc10, Trappc11,
Trappc12, Trappc13, Trappc14, Trappc2b, Trappc2l, Trappc3, Trappc4, Trappc6a, Trappc6b, Trappc8, Trappc9, Trbj1-4, Trbj1-5, Trbj1-6, Trbj2-1, Trbv12-2, Trbv13-2, Trbv14, Trbv16, Trbv2, Trbv23, Trbv3, Trbv5, Trdj1, Trdmt1,
Treh, Trem2, Trem3, Treml4, Trex1, Trf, Trgv7, Trhde, Triap1, Trib1, Trib2, Trib3, Trim11, Trim13, Trim14, Trim15, Trim17, Trim2, Trim21, Trim23, Trim24, Trim25, Trim26, Trim27, Trim28,
Trim3, Trim30b, Trim32, Trim34a, Trim35, Trim36, Trim37, Trim39, Trim41, Trim44, Trim45, Trim46, Trim47, Trim52, Trim56, Trim59, Trim6, Trim62, Trim65, Trim67, Trim68, Trim69, Trim7, Trim75, Trim8,
Trim80, Trio, Triobp, Trip10, Trip11, Trip12, Trip13, Trip4, Trir, Trit1, Trmo, Trmt1, Trmt10a, Trmt10b, Trmt10c, Trmt11, Trmt112, Trmt13, Trmt1l, Trmt2a, Trmt44, Trmt5, Trmt6, Trmt61a, Trmt9b,
Trmu, Trnau1ap, Trnp1, Trnt1, Troap, Trp53, Trp53bp1, Trp53bp2, Trp53i13, Trp53inp1, Trp53inp2, Trp53rka, Trp53rkb, Trpc1, Trpc4ap, Trpc7, Trpd52l3, Trpm1, Trpm2, Trpm3, Trpm4, Trpm5, Trpm7, Trpm8, Trps1,
Trpt1, Trpv2, Trpv4, Trpv5, Trrap, Trub1, Trub2, Try10, Tsacc, Tsc1, Tsc2, Tsc22d1, Tsc22d2, Tsc22d3, Tsc22d4, Tsen15, Tsen2, Tsen34, Tsen54, Tsfm, Tsg101, Tsga10, Tsga10ip, Tsga8, Tshz2,
Tsku, Tsn, Tsnax, Tsnaxip1, Tspan1, Tspan12, Tspan14, Tspan17, Tspan18, Tspan31, Tspan33, Tspan4, Tspan5, Tspan6, Tspan9, Tspo, Tspo2, Tspoap1, Tspyl1, Tspyl2, Tspyl4, Tsr1, Tsr2, Tsr3, Tssc4,
Tssk6, Tst, Tstd1, Tstd2, Tstd3, Ttbk2, Ttc1, Ttc12, Ttc13, Ttc14, Ttc16, Ttc17, Ttc19, Ttc21a, Ttc21b, Ttc23, Ttc23l, Ttc24, Ttc27, Ttc28, Ttc3, Ttc32, Ttc33, Ttc34, Ttc36,
Ttc38, Ttc39a, Ttc39b, Ttc39c, Ttc39d, Ttc4, Ttc41, Ttc5, Ttc7, Ttc7b, Ttc8, Ttc9c, Ttf1, Ttf2, Tti1, Tti2, Ttk, Ttl, Ttll1, Ttll11, Ttll12, Ttll13, Ttll2, Ttll4, Ttll5,
Ttll7, Ttll8, Ttll9, Ttn, Ttpa, Ttpal, Ttr, Ttyh1, Ttyh2, Ttyh3, Tub, Tuba1a, Tuba1b, Tuba1c, Tuba3a, Tuba4a, Tuba8, Tubb2a, Tubb3, Tubb4b, Tubb5, Tubb6, Tubd1, Tube1, Tubg1,
Tubgcp2, Tubgcp3, Tubgcp4, Tubgcp5, Tubgcp6, Tufm, Tuft1, Tulp1, Tulp2, Tulp3, Tulp4, Tusc1, Tusc2, Tusc3, Tut1, Tut4, Tut7, Tvp23b, Twf1, Twf2, Twnk, Twsg1, Txk, Txlna, Txlng,
Txn1, Txn2, Txndc11, Txndc12, Txndc15, Txndc16, Txndc17, Txndc5, Txndc9, Txnip, Txnl1, Txnl4a, Txnl4b, Txnrd1, Txnrd2, Txnrd3, Tyk2, Tymp, Tyms, Tyro3, Tyrobp, Tysnd1, Tyw1, Tyw2, Tyw3,
Tyw5, Tzmp1, U2af1, U2af1l4, U2af2, U2surp, U90926, Uap1, Uap1l1, Uba1, Uba2, Uba3, Uba5, Uba52, Uba6, Uba7, Ubac1, Ubac2, Ubald1, Ubald2, Ubap1, Ubap2, Ubap2l, Ubash3a, Ubash3b,
Ubb, Ubc, Ubd, Ube2a, Ube2b, Ube2c, Ube2d1, Ube2d2a, Ube2d2b, Ube2d3, Ube2e1, Ube2e2, Ube2e3, Ube2f, Ube2g1, Ube2g2, Ube2h, Ube2i, Ube2j1, Ube2j2, Ube2k, Ube2l3, Ube2l6, Ube2m, Ube2n,
Ube2o, Ube2q1, Ube2q2, Ube2q2l, Ube2r2, Ube2s, Ube2t, Ube2u, Ube2v1, Ube2v2, Ube2w, Ube2z, Ube3a, Ube3b, Ube3c, Ube3d, Ube4a, Ube4b, Ubfd1, Ubiad1, Ubl3, Ubl4a, Ubl5, Ubl7, Ublcp1,
Ubn1, Ubn2, Ubox5, Ubp1, Ubqln1, Ubqln2, Ubqln3, Ubqln4, Ubr1, Ubr2, Ubr3, Ubr4, Ubr5, Ubr7, Ubtd1, Ubtd2, Ubxn1, Ubxn10, Ubxn11, Ubxn2a, Ubxn2b, Ubxn4, Ubxn6, Ubxn7, Ubxn8,
Uchl3, Uchl4, Uchl5, Uck1, Uck2, Uckl1, Ucn, Ucp1, Ucp2, Ucp3, Uevld, Ufd1, Ufl1, Ufm1, Ufsp1, Ufsp2, Ugcg, Ugdh, Uggt1, Uggt2, Ugp2, Ugt1a1, Ugt1a10, Ugt1a2, Ugt1a5,
Ugt1a6a, Ugt1a6b, Ugt1a8, Ugt1a9, Ugt2a3, Ugt2b1, Ugt2b34, Ugt2b35, Ugt2b36, Ugt2b5, Ugt3a1, Ugt3a2, Uhmk1, Uhrf1, Uhrf2, Uimc1, Ulbp1, Ulbp3, Ulk1, Ulk2, Ulk3, Ulk4, Umad1, Umodl1, Unc119,
Unc119b, Unc13a, Unc13b, Unc13c, Unc13d, Unc45a, Unc45b, Unc50, Unc5b, Unc5c, Unc5cl, Unc80, Unc93b1, Ung, Unk, Unkl, Uox, Upb1, Upf1, Upf2, Upf3a, Upk1b, Upk2, Upk3bl, Upp1,
Upp2, Uprt, Uqcc1, Uqcc2, Uqcc3, Uqcc4, Uqcc5, Uqcc6, Uqcr10, Uqcr11, Uqcrb, Uqcrc1, Uqcrc2, Uqcrfs1, Uqcrh, Uqcrq, Urad, Urah, Urb1, Urb2, Urgcp, Uri1, Urm1, Uroc1, Urod,
Uros, Usb1, Use1, Usf1, Usf2, Usf3, Ush2a, Ushbp1, Uso1, Usp1, Usp10, Usp11, Usp12, Usp13, Usp14, Usp15, Usp16, Usp18, Usp19, Usp2, Usp20, Usp21, Usp22, Usp24, Usp25,
Usp27x, Usp28, Usp29, Usp3, Usp30, Usp31, Usp32, Usp33, Usp34, Usp35, Usp36, Usp37, Usp38, Usp39, Usp4, Usp40, Usp42, Usp43, Usp45, Usp46, Usp47, Usp48, Usp49, Usp5, Usp53,
Usp54, Usp6nl, Usp8, Usp9x, Uspl1, Utp11, Utp14b, Utp15, Utp18, Utp23, Utp25, Utp3, Utp4, Utp6, Utrn, Uvrag, Uvssa, Uxs1, Uxt, V1ra8, Vac14, Vamp1, Vamp2, Vamp3, Vamp4,
Vamp5, Vamp8, Vangl1, Vangl2, Vapa, Vapb, Vars1, Vars2, Vasn, Vasp, Vat1l, Vav1, Vav2, Vav3, Vax1, Vcam1, Vcan, Vcf1, Vcf2, Vcl, Vcp, Vcpip1, Vcpkmt, Vdac1, Vdac2,
Vdac3, Vdr, Vegfa, Vegfb, Vegfc, Veph1, Vezf1, Vezt, Vgf, Vgll3, Vgll4, Vhl, Vil1, Vill, Vim, Vipas39, Vipr2, Virma, Vkorc1, Vkorc1l1, Vldlr, Vma12, Vma21, Vma22, Vmac,
Vmn1r1, Vmn1r199, Vmn1r4, Vmn1r43, Vmn1r54, Vmn2r3, Vmn2r4, Vmo1, Vmp1, Vnn3, Vopp1, Vpreb1a, Vpreb3, Vps11, Vps13a, Vps13b, Vps13c, Vps13d, Vps16, Vps18, Vps25, Vps26a, Vps26b, Vps26c, Vps28,
Vps29, Vps33a, Vps33b, Vps35, Vps35l, Vps36, Vps37a, Vps37b, Vps37c, Vps37d, Vps39, Vps45, Vps4a, Vps4b, Vps50, Vps51, Vps52, Vps53, Vps54, Vps72, Vps8, Vps9d1, Vrk1, Vrk2, Vrk3,
Vsig10, Vsig10l, Vsig8, Vsir, Vstm2a, Vta1, Vti1a, Vti1b, Vtn, Vwa1, Vwa2, Vwa3a, Vwa3b, Vwa5a, Vwa5b2, Vwa7, Vwa8, Vwc2, Vwc2l, Vwce, Vwde, Vwf, Wac, Wapl, Wars1,
Wars2, Was, Wasf1, Wasf2, Washc1, Washc2, Washc3, Washc4, Washc5, Wasl, Wbp1, Wbp11, Wbp1l, Wbp2, Wbp4, Wdcp, Wdfy1, Wdfy2, Wdfy3, Wdfy4, Wdhd1, Wdpcp, Wdr1, Wdr11, Wdr12,
Wdr13, Wdr17, Wdr18, Wdr19, Wdr24, Wdr25, Wdr26, Wdr27, Wdr3, Wdr31, Wdr33, Wdr35, Wdr36, Wdr37, Wdr38, Wdr4, Wdr41, Wdr43, Wdr45, Wdr45b, Wdr46, Wdr47, Wdr48, Wdr5, Wdr53,
Wdr54, Wdr55, Wdr59, Wdr5b, Wdr6, Wdr64, Wdr7, Wdr70, Wdr73, Wdr74, Wdr75, Wdr76, Wdr77, Wdr81, Wdr82, Wdr83, Wdr83os, Wdr86, Wdr89, Wdr90, Wdr91, Wdr93, Wdsub1, Wdtc1, Wee1,
Wee2, Wfdc11, Wfdc12, Wfdc13, Wfdc15a, Wfdc15b, Wfdc17, Wfdc21, Wfdc3, Wfdc9, Wfikkn2, Wfs1, Whamm, Whr1, Whrn, Wif1, Wipf1, Wipf2, Wipf3, Wipi1, Wipi2, Wiz, Wnk1, Wnk4, Wnt11,
Wnt2, Wnt3, Wnt5a, Wnt5b, Wnt7b, Wnt9b, Wrap53, Wrap73, Wrn, Wrnip1, Wsb1, Wsb2, Wtap, Wwc1, Wwc2, Wwox, Wwp1, Wwp2, Wwtr1, Xab2, Xaf1, Xbp1, Xdh, Xiap, Xirp2,
Xk, Xkr4, Xkr5, Xkr6, Xkr8, Xlr, Xndc1, Xntrpc, Xpa, Xpc, Xpnpep1, Xpnpep3, Xpo1, Xpo4, Xpo5, Xpo6, Xpo7, Xpot, Xpr1, Xrcc1, Xrcc2, Xrcc3, Xrcc4, Xrcc5, Xrcc6,
Xrn1, Xrn2, Xrra1, Xtbd1, Xxylt1, Xylt2, Yae1d1, Yaf2, Yap1, Yars1, Yars2, Ybx1, Ybx2, Ybx3, Ydjc, Yeats2, Yeats4, Yes1, Yif1a, Yif1b, Yipf1, Yipf2, Yipf3, Yipf4, Yipf5,
Yipf6, Yipf7, Yjefn3, Yju2, Yju2b, Ykt6, Ylpm1, Yme1l1, Ypel1, Ypel2, Ypel3, Ypel4, Ypel5, Yrdc, Ythdc1, Ythdf1, Ythdf2, Ythdf3, Ywhab, Ywhae, Ywhag, Ywhah, Ywhaq, Ywhaz, Yy1,
Yy2, Zan, Zbbx, Zbed3, Zbed4, Zbed6, Zbp1, Zbtb1, Zbtb10, Zbtb11, Zbtb12, Zbtb14, Zbtb16, Zbtb17, Zbtb18, Zbtb2, Zbtb20, Zbtb21, Zbtb22, Zbtb24, Zbtb25, Zbtb26, Zbtb32, Zbtb33, Zbtb34,
Zbtb35, Zbtb37, Zbtb38, Zbtb39, Zbtb4, Zbtb40, Zbtb41, Zbtb42, Zbtb43, Zbtb44, Zbtb45, Zbtb46, Zbtb47, Zbtb48, Zbtb49, Zbtb5, Zbtb6, Zbtb7a, Zbtb7b, Zbtb7c, Zbtb8os, Zbtb9, Zc2hc1a, Zc2hc1c, Zc3h10,
Zc3h11a, Zc3h12a, Zc3h12c, Zc3h12d, Zc3h13, Zc3h14, Zc3h15, Zc3h18, Zc3h3, Zc3h4, Zc3h6, Zc3h7a, Zc3h8, Zc3hav1, Zc3hav1l, Zc3hc1, Zcchc10, Zcchc14, Zcchc17, Zcchc2, Zcchc24, Zcchc3, Zcchc4, Zcchc7, Zcchc8,
Zcchc9, Zcrb1, Zcwpw1, Zdhhc12, Zdhhc13, Zdhhc14, Zdhhc16, Zdhhc17, Zdhhc18, Zdhhc19, Zdhhc2, Zdhhc20, Zdhhc21, Zdhhc24, Zdhhc3, Zdhhc4, Zdhhc5, Zdhhc6, Zdhhc7, Zdhhc9, Zeb1, Zeb2, Zer1, Zfand1, Zfand2a,
Zfand2b, Zfand3, Zfand4, Zfand5, Zfas1, Zfat, Zfc3h1, Zfhx2, Zfhx3, Zfhx4, Zfp1, Zfp1006, Zfp1007, Zfp1008, Zfp101, Zfp105, Zfp106, Zfp109, Zfp11, Zfp110, Zfp111, Zfp112, Zfp113, Zfp119a, Zfp119b,
Zfp12, Zfp120, Zfp128, Zfp13, Zfp141, Zfp142, Zfp143, Zfp146, Zfp148, Zfp157, Zfp160, Zfp169, Zfp174, Zfp180, Zfp182, Zfp184, Zfp185, Zfp189, Zfp202, Zfp207, Zfp212, Zfp213, Zfp217, Zfp219, Zfp229,
Zfp235, Zfp236, Zfp239, Zfp24, Zfp248, Zfp26, Zfp260, Zfp263, Zfp266, Zfp27, Zfp273, Zfp275, Zfp276, Zfp277, Zfp28, Zfp280b, Zfp280c, Zfp280d, Zfp281, Zfp282, Zfp286, Zfp287, Zfp292, Zfp3, Zfp30,
Zfp316, Zfp318, Zfp319, Zfp322a, Zfp324, Zfp326, Zfp329, Zfp335, Zfp341, Zfp345, Zfp346, Zfp35, Zfp354a, Zfp354b, Zfp354c, Zfp358, Zfp36, Zfp362, Zfp365, Zfp367, Zfp369, Zfp36l1, Zfp36l2, Zfp37, Zfp382,
Zfp383, Zfp384, Zfp385a, Zfp385b, Zfp385c, Zfp386, Zfp39, Zfp395, Zfp397, Zfp398, Zfp40, Zfp407, Zfp408, Zfp41, Zfp410, Zfp414, Zfp420, Zfp422, Zfp423, Zfp426, Zfp428, Zfp438, Zfp444, Zfp446, Zfp451,
Zfp456, Zfp457, Zfp458, Zfp462, Zfp467, Zfp472, Zfp473, Zfp493, Zfp507, Zfp51, Zfp511, Zfp512, Zfp512b, Zfp513, Zfp516, Zfp518a, Zfp521, Zfp523, Zfp524, Zfp526, Zfp532, Zfp54, Zfp541, Zfp551, Zfp553,
Zfp558, Zfp560, Zfp563, Zfp566, Zfp568, Zfp57, Zfp574, Zfp575, Zfp579, Zfp58, Zfp580, Zfp592, Zfp593, Zfp595, Zfp597, Zfp598, Zfp60, Zfp605, Zfp606, Zfp607b, Zfp609, Zfp61, Zfp612, Zfp617, Zfp62,
Zfp622, Zfp623, Zfp628, Zfp629, Zfp637, Zfp638, Zfp639, Zfp64, Zfp641, Zfp644, Zfp646, Zfp65, Zfp652, Zfp653, Zfp655, Zfp658, Zfp661, Zfp663, Zfp664, Zfp667, Zfp668, Zfp672, Zfp677, Zfp68, Zfp687,
Zfp688, Zfp689, Zfp69, Zfp691, Zfp692, Zfp696, Zfp697, Zfp7, Zfp703, Zfp706, Zfp707, Zfp708, Zfp709, Zfp710, Zfp715, Zfp719, Zfp729a, Zfp729b, Zfp738, Zfp74, Zfp740, Zfp746, Zfp747, Zfp747l1, Zfp748,
Zfp760, Zfp763, Zfp764, Zfp764l1, Zfp768, Zfp770, Zfp771, Zfp777, Zfp78, Zfp780b, Zfp784, Zfp786, Zfp787, Zfp788, Zfp790, Zfp791, Zfp799, Zfp800, Zfp809, Zfp81, Zfp810, Zfp819, Zfp82, Zfp820, Zfp821,
Zfp825, Zfp827, Zfp830, Zfp839, Zfp84, Zfp846, Zfp85, Zfp850, Zfp865, Zfp866, Zfp868, Zfp87, Zfp871, Zfp872, Zfp874a, Zfp874b, Zfp882, Zfp9, Zfp90, Zfp91, Zfp92, Zfp93, Zfp930, Zfp932, Zfp933,
Zfp935, Zfp936, Zfp94, Zfp940, Zfp942, Zfp943, Zfp944, Zfp945, Zfp947, Zfp948, Zfp949, Zfp950, Zfp951, Zfp953, Zfp956, Zfp958, Zfp959, Zfp961, Zfp963, Zfp964, Zfp970, Zfp972, Zfp975, Zfp976, Zfp982,
Zfp984, Zfp985, Zfp988, Zfp994, Zfp995, Zfpl1, Zfpm1, Zfpm2, Zfr, Zfr2, Zfyve1, Zfyve16, Zfyve19, Zfyve21, Zfyve26, Zfyve27, Zfyve9, Zgpat, Zgrf1, Zhx1, Zhx2, Zhx3, Zic3, Zic4, Zkscan1,
Zkscan14, Zkscan17, Zkscan2, Zkscan3, Zkscan4, Zkscan5, Zkscan6, Zkscan8, Zmat1, Zmat2, Zmat3, Zmat5, Zmiz1, Zmiz2, Zmpste24, Zmym1, Zmym4, Zmym5, Zmym6, Zmynd11, Zmynd12, Zmynd15, Zmynd19, Zmynd8, Znfx1,
Zng1, Znhit1, Znhit2, Znhit3, Znhit6, Znrd2, Znrf1, Znrf2, Znrf3, Znrf4, Zp2, Zpbp, Zpbp2, Zpr1, Zranb1, Zranb2, Zranb3, Zrsr2, Zrsr2-ps1, Zscan10, Zscan12, Zscan2, Zscan20, Zscan21, Zscan22,
Zscan25, Zscan26, Zscan29, Zswim2, Zswim3, Zswim4, Zswim6, Zswim7, Zswim8, Zswim9, Zup1, Zw10, Zwilch, Zwint, Zxdc, Zyg11a, Zyg11b, Zyx, Zzef1, Zzz3
